Set: csmd1
Organism: Homo sapiens
Source: Harmonizome dataset GeneRIF Biological Term Annotations
Set type: biological term
Association: gene-biological term associations from literature-supported statements describing functions of genes
Measurement: association by literature curation
CUB and Sushi multiple domains 1.  (NCBI Entrez Gene Database, 64478)

Genes (8):
ANXA6, ATP2B1, CSMD2, TNIP1, SYNE1, CSK, CSMD1, ARSG
